negative regulation of toll-like receptor 6 signaling pathway
Rattus norvegicus, Gene Ontology annotations

Any process that stops, prevents, or reduces the frequency, rate, or extent of toll-like receptor 6 signaling pathway.

Identifier: GO:0034152
Synonyms: negative regulation of TLR6 signaling pathway; negative regulation of toll-like receptor 6 signalling pathway
Parent terms: is a negative regulation of immune system process; is a negative regulation of signal transduction; is a regulation of toll-like receptor 6 signaling pathway
Regulates: negatively regulates toll-like receptor 6 signaling pathway
Aspect: biological process
Evidence codes: ISO sequence orthology

Genes annotated directly (1):
- Mir210 (microRNA 210): involved in, ISO
